Organism: Homo sapiens
Source: Gene Ontology annotations
Aspect: biological process
Evidence codes: IMP mutant phenotype

Genes annotated directly (1):
- SLC39A7 (solute carrier family 39 member 7): involved in, IMP PMID:33608508

Further genes annotated to more specific terms (33):
KAT2B, Homo sapiens (human) novel transcript, sense intronic to HMGA2, SQSTM1, GPX4, PRKCB, SLC7A11, CAMK2A, PSAT1, FTH1, HMOX1, PRKAA1, ADGRG1, SLC25A1, AIFM2, HSPA8, LGALS13, ALDH7A1, NFE2L2, EGLN3, SC5D, ACLY, DHCR7, KCTD10, FOXA2, ACSL4,
HDAC3, NQO1, LAMP2, TMEM164, SMURF2, PCK2, USP18, GSTP1

GO term: regulation of ferroptosis
Any process that modulates the frequency, rate or extent of ferroptosis.
Identifier: GO:0110075
Parent terms: is a regulation of programmed cell death
Regulates: regulates ferroptosis
Child terms with annotated genes: negative regulation of ferroptosis (22); positive regulation of ferroptosis (11)
